Organism: Mus musculus (genes given as human orthologs)
Source: Harmonizome dataset Allen Brain Atlas Adult Mouse Brain Tissue Gene Expression Profiles
Set type: tissue
Association: gene-tissue associations by differential expression of gene across tissues
Measurement: gene expression by in situ hybridization

High expression (310):
GAPDH, SUMO2, SLC14A2, IFITM5, FRMD6, PIM3, SYN1, FGF5, DUSP6, HMGCR, R3HDM2, ARHGAP32, SNCB, PACSIN1, MYBL1, ANG, PPID, OR13A1, CCN1, MATR3, EGR2, UBTD2, CD34, DMTN, ZNF175,
MERTK, TG, TET3, CAMK2A, HOXD12, NR4A1, BHLHE40, TRIB1, SERINC1, PKNOX2, C2orf80, MED14, LAMC2, DENND5B, LTB, DHH, MTPN, PPP1R3B, NUDT17, CCAR2, TBC1D30, OSBPL10, ADRB1, RAB11FIP4, FADD,
SLITRK1, CDH12, HEATR3, MAPK10, BORCS6, SATB2, EGR1, PER1, PLEKHA4, NPNT, PDZRN3, FOS, PPP1R14D, ABCB6, IRS2, EGR3, DLG1, UNC13A, COX20, DCTN6, ARFGEF3, CAMP, ZNF281, NMD3, HKDC1,
BAZ1A, CLEC4F, PITX3, ATG4C, ARC, GSC2, VPS13A, GALNT7, POLI, STEEP1, SLC39A8, KIF2C, SYP, ARL4D, CD7, OVOS2P, MLIP, PFKM, ASAP1, DDX19A, INSM2, JSRP1, IER5, RGS4, ZBTB45,
MAP9, MAPK4, BTBD8, IL23A, NRN1, ZNF334, ING2, SH3BP2, TRIM54, IGFN1, DNAJB5, DCLK1, BMERB1, NOC4L, FMR1, MAFF, YBX3, DUSP14, PPIA, GLMN, NHERF4, PPM1H, SOX18, PIGH, METTL25B,
NDUFAF3, LMTK2, BOLL, GLT8D2, ANK3, NOP2, VTI1A, FGF6, ATP1B1, TANC2, KLF15, ST3GAL5, CELA2A, GATD1, PTK2, NR4A3, SERTAD1, NEIL3, SEMA3G, MCL1, MIMS2, DUSP3, SLC27A5, VGLL4, BRINP1,
STARD8, PROCR, ZDHHC16, SPATA2, CUX2, KCNB1, ADNP2, WDR83, KIFBP, ZBTB16, PHF21B, PTGS2, ZNF426, CLEC18B, KPNA6, IGSF9B, CUEDC1, RTF1, DTWD1, FOSB, ATRIP, SMYD5, AGXT, LIPG, LYRM1,
POLR2H, SACK1F, EGLN1, DMRT2, B9D2, FBXO41, ZDHHC8, STARD3, RAB6B, GPAM, WNT9A, TMEM45B, WNT10A, PDLIM1, TOP2B, MPHOSPH6, SKA1, DIO2, NPTX2, DSN1, FHIP1B, FAM131A, DNAH10, KIAA1549L, DNAJC28,
KCNN4, LRRC4C, ZNF22, PRCP, TRA2A, BET1L, SSMEM1, CSRNP3, SFXN3, SMTNL1, STX1A, WDR62, BANP, DCTN5, RNF214, GDF7, TMEM119, IL17RA, DEF6, TMEM217, DHPS, CLDN23, UBE2I, PPP3R1, SPRED1,
POU5F2, NECTIN3, HOXC12, OR1B1, FGA, NEMP1, PAK6, CDH19, GPHB5, PRAG1, EPOP, VOPP1, ACOT9, MAST3, RPTN, TNRC18, SLC6A16, LGALSL, FBXW7, SUSD4, ARNT, PDE8B, CYB5R2, JCAD, NCKAP1L,
TAB3, MTERF2, AP4S1, RGMB, MRPL55, ZFP37, KLHL41, OBP2B, IKZF2, TOE1, LINGO1, HCFC2, PAK5, PRRG3, ELOVL2, PRND, LSR, JPT2, PFKP, CORO1A, LDHA, RP9, ATP1A1, RTBDN, DHRS7B,
BCOR, BCL7A, ARPP21, COX18, ARL13B, GALE, NFIX, SYTL2, SERBP1, BCL2L14, UQCRQ, RANBP9, POFUT3, MAD2L2, ACAP1, CACNG3, SPAM1, TMEM86A, CNPPD1, SMPDL3B, PCDHB4, R3HDM1, ZC3H10, SH3GL2, TNKS2,
ETV5, BLNK, TRIM32, HLA-A, SPAG5, CCNT1, CAMK1G, IFRD1, POLG, KCNH5

Low expression (384):
CRABP1, SGPP1, PIGV, GPRC5A, MBD5, ATM, SLC26A5, POLR3E, SLC6A4, JMJD8, ACADSB, LRCH1, FMO5, TFAP2E, STK32A, SLC39A12, KCNJ13, MED8, PDGFRL, IFT52, RNF128, TBXAS1, VPS50, AIF1L, NLRC5,
CLHC1, ABCG2, STEAP4, SLC2A9, GLO1, CATSPERB, NLRP9, BMP2K, TSPAN4, MS4A13, ABRACL, FBXL21P, GJB5, IRF1, ZNF618, TMPRSS6, SNORC, RNF223, TAS2R42, DOCK5, PARD6G, LRMDA, WDR55, RLIG1, PKD2L2,
AKAP8, NAPEPLD, PGM1, CDK1, TGFBR2, SEC31B, NDUFAF1, TFF3, FAM227B, EPGN, IL22RA1, MYLK, ELMO3, ATP2C2, PDSS2, IL13RA2, UGT2B17, MEIG1, TXNRD3, GMPS, SLC6A13, EFNA4, SKAP1, RPP21, KCTD9,
ENO4, DNAI7, ADAMTS5, CFAP418, COL11A1, APOOL, SNX22, ANGPTL4, CDKAL1, FAM217A, METTL21A, H1-8, MZT2A, ZC2HC1C, MRPS5, ERCC6L, MRPS22, ELOF1, TMEM186, GPN3, DLK1, SLC28A3, COMTD1, RPL12, MYO15A,
MSTO1, ABCA9, INIP, ECH1, PCMTD1, MIMS1, E4F1, C11orf97, MEPCE, OR2T6, DDC, ZBTB20, ODAD2, KIF12, AGPAT3, EXO5, SEMA3D, PANX3, TMEM207, LRRC8E, TCTA, UPK1B, NRF1, TMX1, VMO1,
TBC1D4, AMPD3, GP1BA, PNPLA5, CISD2, SLC16A4, SLC33A1, MIP, RFK, ABHD3, MYH7, EXOC6, HOOK3, STAB1, TANC1, MYO1H, SLC5A11, TAPBPL, FAH, USP54, ZNF502, EHD2, CR2, AIMP2, C20orf96,
CDKN2A, GJB1, PLIN1, GPR65, ALS2, RASGRP3, GTF2I, HAUS4, BPIFA2, EMC9, STKLD1, DGKA, BLTP2, ITPK1, SPAG1, NGDN, RFTN1, TAS2R60, CYP2E1, DCTD, ALDH1L2, FXYD3, LHFPL3, ADCY10, HCN3,
SLC5A3, IL1B, PAK2, TMPRSS11A, LDHD, WFDC5, AGPS, NUP133, MDC1, OR10A2, HSD17B2, UNC93A, TNK1, EN1, KCNK7, GSDME, ENPP4, PCBP3, NUP37, COPB2, SLC25A17, SAR1B, GBP2, SNX20, OMP,
MVK, AVIL, UTP6, ENKUR, RAF1, LRSAM1, GPR82, TMEM35A, LEF1, IGF2, NRG4, SLC41A3, AHCY, NCAPG2, EHD4, GPR137, PARVA, ADCY5, TP53BP2, SF3A1, GLYAT, P4HA2, GPC4, DBI, DTNA,
DYRK1A, MBOAT1, PPCDC, CRAT, FAM174C, PBX3, ADH1C, DIS3L, LILRB4, CLDN2, CRADD, GNL3L, PRR5L, ME1, ZNF608, AANAT, CNIH1, CD74, TOP1MT, OR6K2, FBXL4, SMS, CYP26A1, TSLP, ADORA3,
POLR2B, FFAR2, MMUT, GALM, SLC12A1, PIK3R4, MPND, KERA, CAB39L, TRAPPC5, TRAF3IP2, CAPZA1, EDDM3B, TTN, CD302, LOC730159, FOXF1, CREB3L2, ECSIT, LIMK2, DKK4, RYR3, FLT1, PDK4, SMIM8,
AXL, MMACHC, AMBP, ESPL1, KLF11, GLB1L3, GET1, LRP5, SHROOM1, CDX2, PLD2, TPPP3, COL9A1, TMPRSS12, BPIFA1, GTF2H2, DAAM1, CMTM8, CHID1, MMP9, APOE, PPIE, CRB1, TXNIP, PRPS1L1,
SLC23A3, ITGB2, YDJC, RPL18A, DPY19L4, CPA6, KLHL24, TMEM205, IL6, MITF, NUP210L, THUMPD1, IFT70A, ATP10B, SIGLEC1, IZUMO1, DPP6, SCPEP1, NATD1, VCP, IDNK, BCL2L12, REPS1, INTS1, TMEM176A,
PLEKHG1, NDUFS3, ANKRD1, GTF3C1, CDCA7, CLCA2, GLS, ACAA2, AURKAIP1, NTF4, HOPX, PARP9, LRRC18, NACA, SDC2, SLC38A1, MLF1, TSPEAR, DNAH7, EMP1, NPC1, PCYT2, SLC25A24, DISP2, ARMC2,
RBM11, DENND5A, SCAND1, MATN1, TBC1D9B, GAL, USO1, ABCC6, MBTD1, ZNF518A, MAOB, NBR1, TMC4, COL4A5, COPA, CAPZA3, HDAC10, TKT, AMY2B, ODAD4, GMDS, PNPLA6, PTS, EPS15L1, FGFR1,
CMTM5, STX2, ZNF780A, KDELR2, PCOLCE2, GPRC5B, ARL2, SLC67A1, ALDH16A1

Gene list: occipital cortex
This lobe is located at the back of the head and is involved in vision and reading. (BRENDA Tissue and Enzyme Source Ontology, BTO_0000293)
